microRNA set: GCAUCCC
Species: Sus scrofa
Database: miEAA, miRBase Seed family mature

microRNAs (1):
- ssc-miR-324
